# ATF2 (activating transcription factor 2)

Organism: Homo sapiens
Source: ChEA3, Enrichr query co-occurrence library
Content: the 300 genes that most often appear with the factor in gene lists submitted for enrichment analysis

Co-occurring genes (298):
NCOA3, CREB1, PDPK1, GSK3B, EP300, JUN, HIF1A, MYC, NR3C1, MAPK1, TRAF3, EGR1, FOS, NFKB1, TCF7L2, SMAD4, CTNNB1, PTEN, ZNF148, MAPK8, CREBBP, SP1, ATRX, RB1, STAT3,
STAT1, NCOR1, MEF2A, TAOK1, SP3, MBNL1, BHLHE40, TCF12, FOXO3, SMAD3, BCLAF1, PKN1, BMPR2, APC, NCOA2, ATM, MATR3, SMAD2, GNPDA1, CTDSP2, MAP3K7, PIK3R1, SMARCA2, LCOR, EFNA2,
DDR2, ARHGAP5, NF1, ROCK2, ZEB1, IL6ST, EGFR, NIPBL, AFF4, MAPK14, SIRT1, PRNP, PJA2, NCKAP1, WNK1, SPAG9, TBL1XR1, TP53, HIPK3, MDM2, PUM2, COLEC11, YWHAZ, STAG2, ERBIN,
XPO1, RPS6KA3, PIGU, JMJD1C, TRIP12, APP, CUL3, DLGAP5, PXDN, JUND, AKT1, UBE3A, HNRNPU, EPRS1, PIAS1, CHD6, CLOCK, FOXO1, NFAT5, CSNK1A1, ETS1, PRKCSH, INSL6, MAX, RUNX1,
CEBPB, BRCA1, HSP90AA1, DDX3X, NFE2L2, PRKACB, PIK3CA, GTF2I, RTN4, ROCK1, ATF3, GNAQ, TNPO1, MEF2C, CLTC, ZMYM2, RB1CC1, HSPA8, ADAM10, PBRM1, SKIL, PRKCA, HHAT, PPP1CB, CDKN1A,
JAK1, BPTF, HDAC2, MED13, RBPJ, TCF7L1, POLR1G, PPP1R12A, VEGFA, RBM39, BRAF, PHF3, DDX5, OXR1, RELA, TRIM33, OSBPL8, MYCBP2, BBX, KAT2B, FOXP1, RASA1, PBX1, CHD2, SUZ12,
MBNL2, UBR3, SRCAP, CHD1, CHD9, ARID4B, TOP2B, UBR5, FN1, KMT2C, KRAS, POLR1B, RORA, AURKB, PTK2, PKN2, NFIB, ITGB1, TFRC, BAZ2B, ATP2A2, NPM1, ZNF638, SPTBN1, SMAD5,
TNRC6B, BCL6, FBXO11, ASH1L, RICTOR, NCOR2, KMT2E, CD44, SIN3A, USP9X, ESR1, LRIG1, BCL2, PDS5B, MAP3K1, ADNP, RANBP2, KLHL24, JUNB, NFIA, PHIP, AKAP11, BIRC6, ADD3, TGFBR2,
PPM1A, DYRK1A, ZEB2, CCDC88A, GABPA, YY1, MGAM, SMARCA4, BRWD1, ABI2, TET2, MAPK3, DHX15, HOOK1, CPEB4, IGF1R, MBD1, ZFR, DPYSL2, JAK2, SOS1, PPP3CA, KDM5B, HOOK2, NCOA1,
MAP3K2, SMARCA5, PRPF40A, CDKN1B, PRKAR1A, FNIP1, POU2F1, VIM, ABI1, KMT2A, SRC, MAP4K4, AKT3, CCNT2, CCND1, TPR, NR2C2, SLC38A2, WAC, REV3L, SON, NEK7, REST, TMPO, GTF2A1,
LPP, PCMTD1, PHC3, PAFAH1B1, EIF4A2, ANKRD12, PTBP3, MAPK9, GDNF, TGFBR1, BRIP1, GLS2, CDK6, MBD4, CAMK2D, RSF1, OGT, CNOT2, IRF1, PRRC2C, CDC42, ITPR1, ETNK1, HOOK3, DMTF1,
ATP2B1, FNDC3A, EIF4G2, HUWE1, NRIP1, RPS6KB1, ATXN1, CREM, ZMYND8, CELF2, FUBP1, KTN1, CLCN3, PAPOLA, ARID2, ZNF292, SRSF1, SF3B1, NUCKS1, CANX, RHOA, HNRNPH1, AHR
